USP7 (Homo sapiens): relations recorded in curated interaction databases (part 1 of 2)

USP7 interacts with ABCB1 (BioGRID) [PMID 36291159]; ABCE1 (BioGRID) [PMID 25659154]; ABL1 (BioGRID) [PMID 24317448]; ABRAXAS2 (IntAct/BioGRID) [PMID 19615732, 25283148]; ACACB (BioGRID) [PMID 36243803]; ACD (IntAct/BioGRID/HPRD) [PMID 16713569, 28514442]; ACE2 (BioGRID) [PMID 34709727]; ACLY (BioGRID) [PMID 36243803]; ACOT8 (DIP) [PMID 26596467]; ACTC1 (BioGRID) [PMID 30890647]; ACTL8 (IntAct/BioGRID) [PMID 26496610]; ADAR (BioGRID) [PMID 36243803]; ADARB1 (BioGRID) [PMID 36243803]; AFF4 (BioGRID) [PMID 27934968]; AGR2 (BioGRID) [PMID 30575818]; AHCY (IntAct) [PMID 28877994]; AHNAK (BioGRID) [PMID 36243803]; AICDA (BioGRID) [PMID 34983926]; AKAP1 (IntAct/BioGRID) [PMID 19615732]; AKIRIN1 (IntAct/BioGRID) [PMID 35044719]; ALB (BioGRID) [PMID 36243803]; ALDH1L1 (BioGRID) [PMID 29979702]; ALKBH3 (BioGRID) [PMID 25944111]; ANKRD55 (BioGRID) [PMID 31620119]; ANKS1A (BioGRID) [PMID 32296183].
USP7 interacts with ANXA1 (BioGRID) [PMID 25695607]; ANXA9 (BioGRID) [PMID 36243803]; APC (BioGRID) [PMID 29045831, 31519875]; AR (IntAct/BioGRID) [PMID 26175158, 33640491, 34585037, 35785414]; ARF4 (BioGRID) [PMID 34556124]; ARHGEF17 (BioGRID) [PMID 36243803]; ARHGEF6 (IntAct/BioGRID) [PMID 28514442, 32203420, 33961781]; ARL6IP4 (IntAct/BioGRID) [PMID 26186194, 28514442, 33961781]; ARMC5 (BioGRID) [PMID 33544460]; ARNT2 (IntAct/BioGRID/HPRD) [PMID 16713569]; ASPM (BioGRID) [PMID 36243803]; ATG10 (IntAct/BioGRID) [PMID 20562859]; ATP6V1D (IntAct/BioGRID) [PMID 26496610]; ATXN1 (BioGRID/HPRD) [PMID 12093161]; ATXN3 (BioGRID) [PMID 30455355]; AURKA (BioGRID) [PMID 33669244]; AXIN1 (IntAct/BioGRID) [PMID 17510365, 29045831, 31519875]; BABAM1 (IntAct/BioGRID) [PMID 19615732]; BABAM2 (IntAct/BioGRID) [PMID 19615732]; BACH1 (IntAct/BioGRID) [PMID 30891497, 35914814]; BAG6 (BioGRID) [PMID 31647545]; BAIAP2 (HPRD) [PMID 14676191]; BAP1 (BioGRID) [PMID 35446349]; BCL2L14 (IntAct/BioGRID) [PMID 30833792]; BCL6 (IntAct/BioGRID) [PMID 26496610].
USP7 interacts with BCLAF1 (BioGRID) [PMID 36243803]; BCOR (IntAct/BioGRID/HPRD) [PMID 16713569, 26496610, 26687479, 33722704, 35271311, 36243803]; BCORL1 (IntAct/BioGRID) [PMID 26496610]; BECN1 (BioGRID) [PMID 31955515]; BEND5 (IntAct/BioGRID/HPRD) [PMID 16713569]; BIRC2 (IntAct/BioGRID) [PMID 23524849]; BIRC3 (IntAct/BioGRID) [PMID 23524849, 30948266]; BLMH (IntAct/BioGRID) [PMID 26496610]; BMI1 (IntAct/BioGRID) [PMID 20601937, 20800574, 25605328]; BNIP5 (BioGRID) [PMID 33961781]; BRCA1 (BioGRID) [PMID 25184681, 26831064]; BRCC3 (IntAct/BioGRID) [PMID 19615732]; BRD4 (BioGRID) [PMID 32416067, 33567268]; BRD7 (BioGRID) [PMID 30940648]; BRPF1 (BioGRID) [PMID 36243803]; BRWD3 (BioGRID) [PMID 31753913]; BSG (BioGRID) [PMID 34709727]; BSN (IntAct/BioGRID) [PMID 35044719]; BUB3 (IntAct/BioGRID) [PMID 19615732]; CACNA2D1 (BioGRID) [PMID 25925205]; CAMK2A (IntAct/BioGRID) [PMID 32707033]; CAMSAP1 (BioGRID) [PMID 36243803]; CAPZB (BioGRID) [PMID 35271311]; CAV1 (BioGRID) [PMID 35895752]; CBR1 (BioGRID) [PMID 36243803].
USP7 interacts with CBX2 (IntAct) [PMID 20601937]; CBX4 (IntAct/BioGRID) [PMID 20601937, 33849069]; CBX6 (IntAct) [PMID 20601937]; CBX7 (IntAct) [PMID 20601937]; CBX8 (IntAct/BioGRID) [PMID 20601937]; CCAR1 (BioGRID) [PMID 36243803]; CCDC141 (IntAct/BioGRID) [PMID 35044719]; CCDC6 (IntAct/BioGRID) [PMID 19615732, 25885523]; CCNF (BioGRID) [PMID 33729478, 36114006, 36342772]; CCP110 (BioGRID) [PMID 36243803]; CD274 (BioGRID) [PMID 33777676, 35852892]; CDC25A (BioGRID) [PMID 32860838]; CDC37 (BioGRID) [PMID 22863883]; CDC42 (HPRD) [PMID 14676191]; CDC42BPA (BioGRID) [PMID 36243803]; CDC5L (BioGRID) [PMID 36243803]; CDK2 (BioGRID) [PMID 21319273]; CDK8 (BioGRID) [PMID 27934968]; CDR2L (BioGRID) [PMID 36243803]; CENPE (BioGRID) [PMID 36243803]; CEP112 (BioGRID) [PMID 25925205]; CEP250 (BioGRID) [PMID 36243803]; CEP83 (IntAct/BioGRID) [PMID 28514442, 33961781]; CFTR (IntAct) [PMID 36012204]; CGAS (BioGRID) [PMID 30471916, 35163710].
USP7 interacts with CGNL1 (BioGRID) [PMID 36243803]; CHEK1 (BioGRID) [PMID 21845734, 25086746, 25483066, 26296656, 31601781, 32447346]; CHEK2 (IntAct/BioGRID) [PMID 23178491]; CHFR (BioGRID) [PMID 17442268, 19182791]; CIC (BioGRID) [PMID 29844126]; CLK2 (IntAct/BioGRID) [PMID 32707033]; CLK3 (IntAct/BioGRID) [PMID 23602568]; CLSPN (BioGRID) [PMID 19124652]; CLTB (BioGRID) [PMID 35831314]; CLTC (BioGRID) [PMID 35831314, 36243803]; COBLL1 (BioGRID) [PMID 36243803]; COIL (BioGRID) [PMID 34079125]; COPB1 (BioGRID) [PMID 35831314]; COPS5 (IntAct/BioGRID) [PMID 21145461, 31950832]; COPS6 (BioGRID) [PMID 22863883]; CREB1 (BioGRID) [PMID 33040080]; CREB3L3 (IntAct/BioGRID/HPRD) [PMID 16713569]; CREBBP (IntAct/BioGRID) [PMID 22810585, 27934968]; CRKL (IntAct/BioGRID) [PMID 19615732]; CRY1 (BioGRID) [PMID 25756610]; CRY2 (BioGRID) [PMID 25756610]; CSK (IntAct/BioGRID) [PMID 31980649]; CSNK2A1 (BioGRID) [PMID 22361354, 28418900]; CTDP1 (BioGRID) [PMID 36243803]; CTNNB1 (BioGRID) [PMID 29045831, 31130994, 31519875, 31527801, 32601462, 33742119].
USP7 interacts with CTTN (IntAct/BioGRID) [PMID 28877994, 36243803]; CUL1 (BioGRID) [PMID 34237211]; CUL3 (IntAct/BioGRID) [PMID 21145461, 35563538]; CUL4A (IntAct/BioGRID) [PMID 21145461]; CUL4B (IntAct/BioGRID) [PMID 21145461, 34026424]; CWC22 (BioGRID) [PMID 25925205]; CYFIP1 (HPRD) [PMID 14676191]; CYFIP2 (HPRD) [PMID 14676191]; DARS1 (BioGRID) [PMID 25925205]; DAXX (IntAct/BioGRID/HPRD) [PMID 16845383, 18566590, 23348568, 23536002, 24981860, 32545337 and 3 more]; DBN1 (BioGRID) [PMID 25925205, 36243803]; DCAF4 (IntAct/BioGRID) [PMID 19615732]; DCD (BioGRID) [PMID 36243803]; DCTPP1 (BioGRID) [PMID 31173446]; DDRGK1 (BioGRID) [PMID 32807901]; DDX17 (BioGRID) [PMID 36243803]; DDX21 (BioGRID) [PMID 36243803]; DDX24 (BioGRID) [PMID 30367141, 30804394, 36243803]; DDX3X (BioGRID) [PMID 36243803]; DDX4 (BioGRID) [PMID 25925205]; DDX5 (BioGRID) [PMID 36243803]; DDX50 (BioGRID) [PMID 36243803]; DDX54 (BioGRID) [PMID 36243803]; DDX60 (BioGRID) [PMID 36243803]; DEDD (IntAct) [PMID 20195357].
USP7 interacts with DEPTOR (BioGRID) [PMID 35216969]; DHX15 (BioGRID) [PMID 36243803]; DHX30 (BioGRID) [PMID 36243803]; DHX40 (IntAct/BioGRID) [PMID 26496610, 30367141, 30804394, 33961781, 34079125, 35271311 and 1 more]; DHX9 (BioGRID) [PMID 26344197, 36243803]; DICER1 (BioGRID) [PMID 25925205]; DISC1 (IntAct/BioGRID) [PMID 29961565]; DLC1 (BioGRID) [PMID 35322810]; DLST (BioGRID) [PMID 36243803]; DMD (BioGRID) [PMID 36243803]; DNAH5 (BioGRID) [PMID 36243803]; DNAJA3 (IntAct/BioGRID/HPRD) [PMID 16713569]; DNAJC16 (BioGRID) [PMID 36243803]; DNHD1 (BioGRID) [PMID 36243803]; DNMT1 (IntAct/BioGRID) [PMID 19615732, 21045206, 21268065, 21745816, 22411829, 25753001 and 7 more]; DNMT3A (BioGRID) [PMID 21745816]; DOCK7 (IntAct/BioGRID/HPRD) [PMID 14676191, 19615732]; DSP (BioGRID) [PMID 36243803]; DST (BioGRID) [PMID 36243803]; DTX2 (BioGRID) [PMID 35198878]; DUSP2 (BioGRID) [PMID 36243803]; DVL2 (BioGRID) [PMID 36398662]; DYNC1H1 (BioGRID) [PMID 25925205]; DYRK1A (IntAct/BioGRID) [PMID 30773093, 35914814]; E2F4 (BioGRID) [PMID 35253629].
USP7 interacts with ECT2 (BioGRID) [PMID 32929379]; EEA1 (BioGRID) [PMID 36243803]; EED (BioGRID) [PMID 20800574, 24457600, 33849069]; EEF1B2 (BioGRID) [PMID 36243803]; EEF1D (BioGRID) [PMID 36243803]; EEF1G (BioGRID) [PMID 36243803]; EFCAB5 (BioGRID) [PMID 36243803]; EFTUD2 (BioGRID) [PMID 28515276, 36243803]; EGLN3 (BioGRID) [PMID 26972000]; EHF (BioGRID) [PMID 33961781]; EHMT1 (BioGRID) [PMID 32453339]; EIF4B (IntAct/BioGRID) [PMID 19615732]; EMD (BioGRID) [PMID 34079125]; EP300 (IntAct/BioGRID) [PMID 22810585, 35114313]; ERCC3 (IntAct/BioGRID) [PMID 28514442, 33961781]; ERCC6 (BioGRID) [PMID 22032989, 26030138, 31775559]; ESR1 (IntAct/BioGRID) [PMID 23403292, 31518603, 31527615]; ESR2 (BioGRID) [PMID 29509190]; ETV6 (IntAct/BioGRID) [PMID 26496610]; EWSR1 (IntAct/BioGRID/HPRD) [PMID 16713569]; EXOSC10 (BioGRID) [PMID 36243803]; EZH2 (BioGRID) [PMID 20800574, 27634302, 31130994, 31866294, 32064169, 32453339 and 2 more]; F7 (BioGRID) [PMID 25925205]; FAM120C (BioGRID) [PMID 36243803]; FAM133A (BioGRID) [PMID 33961781].
USP7 interacts with FAM170A (IntAct/BioGRID) [PMID 26186194, 28514442, 33961781]; FAM186A (BioGRID) [PMID 36243803]; FANCD2 (BioGRID) [PMID 32510829]; FASTKD2 (IntAct/BioGRID) [PMID 26496610]; FAT2 (BioGRID) [PMID 36243803]; FAT3 (BioGRID) [PMID 36243803]; FBF1 (BioGRID) [PMID 25925205]; FBP1 (BioGRID) [PMID 34854226]; FBXO38 (IntAct/BioGRID) [PMID 19615732, 26496610, 30367141, 30804394, 35813202, 36243803]; FER1L6 (BioGRID) [PMID 36243803]; FKBP5 (BioGRID) [PMID 22863883]; FLCN (BioGRID) [PMID 33137092]; FLG2 (BioGRID) [PMID 36243803]; FMR1 (BioGRID) [PMID 36243803]; FOXC1 (BioGRID) [PMID 34551306]; FOXL1 (IntAct/BioGRID) [PMID 35140242]; FOXN2 (BioGRID) [PMID 21845734]; FOXO3 (BioGRID) [PMID 16964248, 26280018]; FOXO4 (BioGRID) [PMID 16964248, 20874444]; FOXP3 (BioGRID) [PMID 30917315]; FXR1 (BioGRID) [PMID 36243803]; FYN (IntAct/BioGRID) [PMID 31980649]; FZR1 (BioGRID) [PMID 33306668]; GAS2L1 (IntAct/BioGRID) [PMID 26186194, 28514442]; GATA1 (BioGRID) [PMID 30872372].
USP7 interacts with GATA3 (IntAct/BioGRID) [PMID 35140242]; GCH1 (IntAct/BioGRID) [PMID 30833792, 33961781]; GIGYF2 (BioGRID) [PMID 36243803]; GIN1 (BioGRID) [PMID 25925205]; GJA1 (BioGRID) [PMID 35391932]; GLI1 (BioGRID) [PMID 26120032]; GLI2 (BioGRID) [PMID 26120032]; GLI3 (BioGRID) [PMID 26120032]; GMPS (IntAct/BioGRID) [PMID 15749019, 19615732, 19834552, 24462112, 26046769, 26344197 and 5 more]; GNL3 (BioGRID) [PMID 36243803]; GOLGB1 (BioGRID) [PMID 25925205, 36243803]; GON4L (BioGRID) [PMID 36243803]; GRM1 (IntAct/BioGRID) [PMID 35044719]; GRWD1 (BioGRID) [PMID 36243803]; GSK3B (BioGRID) [PMID 31519875]; GTF2I (IntAct/BioGRID) [PMID 19615732, 36243803]; GTPBP4 (BioGRID) [PMID 36243803]; H2AC20 (BioGRID) [PMID 25605328, 26507658]; H2AC4 (BioGRID) [PMID 27248496]; H2AC8 (BioGRID) [PMID 27248496]; H2AX (BioGRID) [PMID 28242625, 31043422]; H2BC21 (BioGRID) [PMID 25605328, 35271311]; H2BC26 (BioGRID) [PMID 15749019]; H2BC3 (BioGRID) [PMID 27248496, 32884836]; H3-3A (BioGRID) [PMID 36089195].
USP7 interacts with H3-3B (BioGRID) [PMID 36089195]; H3C1 (BioGRID) [PMID 32884836]; H3C10 (BioGRID) [PMID 32884836]; H3C11 (BioGRID) [PMID 32884836]; H3C12 (BioGRID) [PMID 32884836]; H3C2 (BioGRID) [PMID 32884836]; H3C3 (BioGRID) [PMID 32884836]; H3C4 (BioGRID) [PMID 32884836]; H3C6 (BioGRID) [PMID 32884836]; H3C7 (BioGRID) [PMID 32884836]; H3C8 (BioGRID) [PMID 32884836]; H4C1 (BioGRID) [PMID 27248496, 30804502]; H4C11 (BioGRID) [PMID 27248496, 30804502]; H4C12 (BioGRID) [PMID 27248496, 30804502]; H4C13 (BioGRID) [PMID 27248496, 30804502]; H4C14 (BioGRID) [PMID 27248496, 30804502]; H4C15 (BioGRID) [PMID 27248496, 30804502]; H4C16 (BioGRID) [PMID 27248496, 30804502]; H4C2 (BioGRID) [PMID 27248496, 30804502]; H4C3 (BioGRID) [PMID 27248496, 30804502]; H4C4 (BioGRID) [PMID 27248496, 30804502]; H4C5 (BioGRID) [PMID 27248496, 30804502]; H4C6 (BioGRID) [PMID 27248496, 30804502]; H4C8 (BioGRID) [PMID 27248496, 30804502]; H4C9 (BioGRID) [PMID 27248496, 30804502].
USP7 interacts with HAPSTR1 (BioGRID) [PMID 35776542]; HCN3 (DIP) [PMID 26596467]; HDAC1 (BioGRID) [PMID 31130994]; HDAC5 (BioGRID) [PMID 21081666]; HDAC6 (IntAct/BioGRID) [PMID 23752268]; HECW1 (IntAct/BioGRID/HPRD) [PMID 16713569]; HERC1 (BioGRID) [PMID 36243803]; HERPUD1 (IntAct/BioGRID/HPRD) [PMID 16713569]; HIF1A (BioGRID) [PMID 27934968, 34740372]; HIF1AN (BioGRID) [PMID 26972000]; HLTF (IntAct/BioGRID) [PMID 19615732]; HMGA1 (BioGRID) [PMID 35163710]; HMGA2 (BioGRID) [PMID 33961781]; HMGB1 (BioGRID) [PMID 35831314]; HMOX1 (BioGRID) [PMID 35821281]; HNRNPC (BioGRID) [PMID 36243803]; HNRNPF (BioGRID) [PMID 26344197]; HNRNPH1 (BioGRID) [PMID 22939629]; HNRNPL (BioGRID) [PMID 36243803]; HNRNPM (BioGRID) [PMID 36243803]; HNRNPR (BioGRID) [PMID 36243803]; HRNR (BioGRID) [PMID 36243803]; HSPA9 (BioGRID) [PMID 36243803]; HSPH1 (BioGRID) [PMID 26344197]; HTRA2 (IntAct/BioGRID/HPRD) [PMID 16713569].
USP7 interacts with HUWE1 (IntAct/BioGRID) [PMID 19615732, 25147182, 26496610, 27934968]; ID1 (BioGRID) [PMID 35636624]; IFI16 (IntAct/BioGRID) [PMID 25665578, 25693804]; IFNAR1 (BioGRID) [PMID 28656291]; IFNLR1 (BioGRID) [PMID 36379255]; IFT43 (IntAct/BioGRID) [PMID 28514442]; IGF2BP1 (BioGRID) [PMID 36243803]; IGF2BP3 (BioGRID) [PMID 36243803]; IGFBP6 (BioGRID) [PMID 33961781]; IKBKG (BioGRID) [PMID 18952891, 24832601]; IKZF1 (BioGRID) [PMID 35414773]; ILF3 (BioGRID) [PMID 36243803]; ING1 (BioGRID) [PMID 21731648]; IPCEF1 (IntAct/BioGRID) [PMID 35044719]; IQGAP1 (BioGRID) [PMID 26344197]; IRS2 (BioGRID) [PMID 28126338]; JUN (IntAct) [PMID 25609649]; KAT5 (BioGRID) [PMID 21045206, 23775119, 25865756, 32440780, 34558642]; KAT6A (IntAct) [PMID 35044719]; KAT6B (IntAct) [PMID 35044719]; KATNIP (IntAct) [PMID 26714646]; KBTBD4 (BioGRID) [PMID 33417871]; KCTD20 (HPRD) [PMID 14676191]; KDF1 (BioGRID) [PMID 32239614]; KDM1A (BioGRID) [PMID 27632941, 31130994, 31833203, 32453339].
USP7 interacts with KDM6B (BioGRID) [PMID 30224337, 33768140]; KDR (BioGRID) [PMID 36243803]; KEAP1 (BioGRID) [PMID 35947662]; KHDRBS1 (BioGRID) [PMID 36243803]; KHDRBS2 (IntAct/BioGRID) [PMID 28514442, 33961781]; KIAA1549L (BioGRID) [PMID 36243803]; KIAA2013 (IntAct/BioGRID) [PMID 26496610]; KIF13A (BioGRID) [PMID 36243803]; KIF23 (IntAct/BioGRID) [PMID 26496610, 31586073]; KIF2A (BioGRID) [PMID 35831314]; KIF3A (IntAct/BioGRID) [PMID 19615732]; KLC1 (BioGRID) [PMID 25925205]; KLC2 (BioGRID) [PMID 35831314]; KLF12 (IntAct/BioGRID) [PMID 35044719]; KLF4 (BioGRID) [PMID 31748695]; KLHDC10 (IntAct/BioGRID) [PMID 20562859]; KLHL5 (BioGRID) [PMID 36243803]; KLHL8 (IntAct/BioGRID/HPRD) [PMID 16713569]; KMT2D (BioGRID) [PMID 36243803]; KMT2E (BioGRID) [PMID 26678539]; KPNA1 (IntAct/BioGRID) [PMID 26496610]; KPNA4 (IntAct) [PMID 33060197]; KRI1 (BioGRID) [PMID 36243803]; KRT1 (BioGRID) [PMID 25925205]; LAMA1 (BioGRID) [PMID 36243803].
USP7 interacts with LCK (BioGRID) [PMID 36490346]; LCOR (IntAct/BioGRID) [PMID 28514442, 33961781]; LEPR (BioGRID) [PMID 36243803]; LGALS9 (BioGRID) [PMID 31995728]; LIMA1 (BioGRID) [PMID 36243803]; LINGO2 (BioGRID) [PMID 36243803]; LMNA (IntAct/BioGRID) [PMID 25925205, 29568061]; LMNB1 (BioGRID) [PMID 34079125]; LPIN3 (BioGRID) [PMID 36243803]; LRBA (BioGRID) [PMID 36243803]; LRRK2 (IntAct) [PMID 31046837]; LTF (BioGRID) [PMID 36243803]; LTV1 (BioGRID) [PMID 36243803]; LUC7L3 (BioGRID) [PMID 36243803]; LZTS3 (BioGRID) [PMID 33961781]; MACF1 (BioGRID) [PMID 25925205, 36243803]; MAF (BioGRID) [PMID 31822558]; MAFA (BioGRID) [PMID 31822558]; MAFB (BioGRID) [PMID 31822558]; MAGEB2 (IntAct/BioGRID) [PMID 17353931, 33961781]; MAGED2 (BioGRID) [PMID 22863883, 30367141]; MAGEE1 (IntAct/BioGRID/HPRD) [PMID 16713569, 35044719]; MAGEL2 (BioGRID) [PMID 23452853, 28973533, 34265304]; MAL (IntAct/BioGRID) [PMID 21988832]; MAP2K3 (IntAct/BioGRID) [PMID 31980649].
USP7 interacts with MARCHF5 (BioGRID) [PMID 34964862]; MARCHF7 (IntAct/BioGRID/HPRD) [PMID 16713569, 18410486, 23105109, 27302477]; MARK4 (IntAct/BioGRID) [PMID 14676191]; MAST2 (BioGRID) [PMID 36243803]; MATR3 (BioGRID) [PMID 36243803]; MBD4 (BioGRID) [PMID 25358258]; MCM3 (BioGRID) [PMID 35831314]; MCM4 (IntAct/DIP/BioGRID) [PMID 19615732, 26950370]; MCM5 (IntAct/BioGRID) [PMID 19615732]; MCM6 (IntAct/BioGRID) [PMID 19615732]; MCMBP (IntAct/BioGRID) [PMID 19615732, 24190967]; MDC1 (BioGRID) [PMID 30179224, 36243803]; MDM2 (BIND/IntAct/DIP/BioGRID/HPRD) [PMID 15916963, 16402859, 16474402, 16845383, 16943424, 17380154 and 17 more]; MDM4 (BIND/IntAct/BioGRID/HPRD) [PMID 15916963, 18566590, 20713061, 31519875]; MDN1 (BioGRID) [PMID 36243803]; MEAF6 (IntAct/BioGRID) [PMID 28514442]; MECOM (BioGRID) [PMID 23858473]; MED26 (BioGRID) [PMID 27934968]; METTL14 (BioGRID) [PMID 36597993]; MEX3B (IntAct/BioGRID) [PMID 35044719]; MEX3C (IntAct/BioGRID) [PMID 22863774]; MINDY4 (BioGRID) [PMID 29795372]; MINK1 (BioGRID) [PMID 36243803]; MMS19 (BioGRID) [PMID 22863883]; MOB3C (BioGRID) [PMID 37536630].
USP7 interacts with MPG (BioGRID) [PMID 33961781]; MPRIP (BioGRID) [PMID 36243803]; MRE11 (BioGRID) [PMID 30179224]; MRGBP (BioGRID) [PMID 35271311]; MTCH1 (BioGRID) [PMID 25925205]; MTCL1 (HPRD) [PMID 14676191]; MTREX (BioGRID) [PMID 36243803]; MYBBP1A (BioGRID/HPRD) [PMID 14676191, 36243803]; MYC (BioGRID) [PMID 27618649, 29467282, 30415952, 35414777, 36424410, 36708875]; MYCN (BioGRID) [PMID 30894746]; MYD88 (IntAct/BioGRID) [PMID 21988832]; MYH13 (BioGRID) [PMID 36243803]; MYH9 (BioGRID) [PMID 25925205, 35296779]; MYNN (BioGRID) [PMID 25925205]; MYO10 (BioGRID) [PMID 36861887]; MYO1B (BioGRID) [PMID 36243803]; MYO3A (BioGRID) [PMID 25925205]; MYO5A (BioGRID) [PMID 36243803]; MYO7B (BioGRID) [PMID 36243803]; NAA40 (BioGRID) [PMID 33916271]; NAE1 (BioGRID) [PMID 35831314]; NANOG (BioGRID) [PMID 26687479]; NAPA (IntAct) [PMID 28877994]; NAPG (IntAct) [PMID 28877994]; NAT10 (BioGRID) [PMID 36243803].
USP7 interacts with NBN (BioGRID) [PMID 30179224]; NCL (BioGRID) [PMID 25695607, 26238070]; NEB (BioGRID) [PMID 36243803]; NECAB2 (IntAct/BioGRID/HPRD) [PMID 16713569]; NEDD4L (BioGRID) [PMID 33106424]; NEK2 (BioGRID) [PMID 29863498]; NFE2L1 (BioGRID) [PMID 33933455]; NGEF (BioGRID) [PMID 36243803]; NINL (BioGRID) [PMID 26485645]; NKAP (IntAct/BioGRID) [PMID 28514442]; NKRF (BioGRID) [PMID 36243803]; NLRP11 (BioGRID) [PMID 36243803]; NMRAL1 (BioGRID) [PMID 31796584]; NOM1 (BioGRID) [PMID 36243803]; NOP2 (BioGRID) [PMID 36243803]; NOTCH1 (IntAct/BioGRID) [PMID 23022380, 30224337, 30370059]; NPM1 (BioGRID) [PMID 23208507]; NPM2 (BioGRID) [PMID 33961781]; NR1H2 (BioGRID) [PMID 22939629]; NRF1 (BioGRID) [PMID 33933455]; NSD1 (BioGRID) [PMID 36243803]; NSMCE3 (BioGRID) [PMID 33961781]; NSRP1 (BioGRID) [PMID 30367141, 33961781]; NTRK1 (BioGRID) [PMID 25921289]; NUAK2 (IntAct/BioGRID) [PMID 28514442].